ZNF692 (zinc finger protein 692)
Homo sapiens, ChEA3 tissue library, adipose

Content: genes co-expressed with the factor in samples of this tissue

Co-expressed genes (300):
YJEFN3, CENPT, KAT2A, SRRT, CLK2, APBB3, CDH24, SNRNP70, ARHGAP33, PRR14, OTUD5, SCNN1D, IRF3, DCST2, CDK10, PLA2G4B, SH3GLB2, PPIL2, CXXC1, NXF1, PTOV1, GDI1, DXO, INO80E, KIFC2,
DPH7, SPOUT1, ZNF76, STRADA, BGLAP, TMUB2, ULK3, RNF167, RHOT2, SH2B1, TRMT1, CCDC154, CCDC159, AUP1, MBD6, CDK11A, DENND6B, AKAP8L, BAIAP2L2, UCKL1, STK11IP, STARD3, TAF1C, SAXO4, FBXL6,
SAP25, GDPD3, HDAC10, LCAT, QTRT1, ZMIZ2, ARAF, SDR39U1, TTC31, PCED1A, MED24, MATCAP1, PHF1, CLASRP, MZF1, DCAF15, TUT1, RAPGEFL1, HSF4, MUS81, INPP5E, FAM193B, DTX3, TRMT2A, CHKB,
MBD1, PLA2G6, ENGASE, IFFO1, RHPN1, ARHGEF1, CCDC61, TRIP10, EGFL8, CDC37, TBC1D17, HDAC6, LZTR1, ADCY4, AKAP17A, ATAT1, ATF6B, CHTF18, ZNF775, SLC26A10P, TYK2, LPCAT4, ZGLP1, LRCH4, FHIP2B,
EPOR, RANBP3, SUGP1, RAD9A, TMEM175, GGA3, CDK5RAP3, SGSM3, FAM156B, PKN3, PRICKLE4, RGL2, USP21, CCS, MTMR9LP, LMF2, MLXIPL, NSUN5P2, TSC2, NPEPL1, CPSF1, TCEA2, INTS11, NPDC1, TEPSIN,
WASH6P, WASH7P, PABPN1, CRTC2, AAAS, RP11-793H13.10, ASIC3, BRICD5, PAF1, WASH3P, ADAM15, CPLX1, WASH2P, RUSC1, WDR45, FAM229A, ATG4B, C6orf136, NSUN5P1, SHFL, ACD, ZFYVE27, TBKBP1, POLL, PILRB,
ARRDC1, SIRT7, LIME1, TCHP, SH3GL1P3, WBP2, PPT2, CDK9, TDRD10, INPPL1, MAPK11, ZNF467, TMEM259, RP4-800G7.2, ZFYVE19, PPP2R3B, KLHL17, MINK1, IDUA, DUS1L, MAPRE3, TLE5, COASY, PIDD1, VARS2,
SMPD4, PYCR2, GALT, SLC25A28, FAM50A, PIAS3, CCNL2, SAMD10, COL11A2, LRSAM1, LAS1L, GPR108, SLC25A35, STK36, DMPK, NDOR1, TUBGCP6, CRIP2, FRS3, AC005077.14, ATP13A1, FBXO44, PAXX, RUSF1, GIGYF1,
ZNF276, TSPYL2, REM1, KLC4, CIRBP, DAZAP1, HSPB1, KCTD13, STPG3, ASCC2, HGFAC, SEPTIN5, VPS28, LIMS2, NOXA1, TCF7L1, GPS1, GABBR1, PI4KAP1, ABCA7, CNTROB, MIR1199, FIZ1, SIGIRR, CALCOCO1,
RAB11B, NCOA5, DPAGT1, NFYC, RNF31, RAB24, PTMS, RING1, NISCH, SPSB3, ZFTRAF1, TMEM74B, DDX11, DNM2, LDLRAP1, CCDC120, SYVN1, MEN1, CES4A, ZNF513, RP11-229P13.27, STING1, PNKP, MED15, PELP1,
RPL9P29, WRAP73, LENG8, UBA7, NHERF2, CALML6, BAG6, PRPF40B, TTLL3, CHRD, AGFG2, COLQ, MAPK8IP3, YBX2, PIH1D1, PCGF2, SORBS3, CAMTA2, CSNK1E, GIT1, CAPNS1, HMG20B, FOXS1, RP4-583P15.15, PYGO2,
MYO15B, NAT9, PEAR1, NOC4L, EXD3, CNOT3, TRIM26, GORASP1, C20orf96, LGI4, PBX2, TUBG2, GSDMD, ALS2CL, SGF29, PPP1R12C, RECQL5, HECTD3, HYAL2, SHKBP1, VIPR1, DOC2GP, NRBP2, STX4, CTF1
